# BL2286 (ZC3H13)

Organism: Homo sapiens
Source: Harmonizome dataset NURSA Protein Complexes
Set type: protein complex
Association: protein-protein complex associations by identification of protein in complex recovered using IP-MS
Measurement: protein complex by immuno-precipitation followed by mass spectrometry

Genes (272):
TRIM28, ARHGEF2, PABPC1, HNRNPU, MYBBP1A, SEPTIN2, PHGDH, RPS4Y1, DHX9, PUF60, DDX50, ELAVL1, TFPT, CLASP2, EXOSC6, SMARCD1, PRPF40A, MAGED2, TCOF1, GTF2I, KIF20A, RPL15, PCBP1, PHF10, GNL3,
CBLL1, RPL23A, FBL, DDX52, FEN1, HNRNPM, THRAP3, RBMX, EPRS1, TOP1, NDRG1, TBL3, E4F1, EFTUD2, SRSF1, RPRD2, ZFR, RFC2, SF3B1, ACTL6A, TAF6, CSTF2, POLDIP3, TOP1MT, THOC3,
ZC3H18, DDX21, RNF40, KPNB1, DKC1, DDX5, DDB1, HSPA8, TUBB4B, RNF135, API5, TUBA3E, RPL3, WTAP, U2AF2, RAD50, PABPC4, YBX1, RPL18P4, SMARCA1, DMAP1, DDX3Y, NAT10, DDX46, FBLL1,
HRNR, CCT8, THOC5, TBL1Y, RFC1, THOC1, CCT4, DDX19A, MOV10, SRSF7, H1-3, RPS4X, NELFCD, RPL10, EEF1A1, METTL3, SRRM2, HNRNPK, EIF4A3, NOP2, SCAF4, HSPA5, GATAD2A, ARID2, ILF2,
CDC5L, RPS6, WRNIP1, U2AF1, RACGAP1, EXOSC10, PRRC2C, PTBP1, MARS1, TUBB, RAN, HSF1, EXOSC3, HNRNPR, RUVBL1, HSP90B1, RPL7A, KHDRBS1, SART1, DDX17, DDX39A, RFC4, NOP56, YWHAZ, RFC5,
HSPA6, BRIX1, KIF23, RBM15, RPS8, RPL17P39, RPL13, TUBA1B, LMNA, RUVBL2, SRRT, POLR1E, HSP90AB1, DIDO1, SSBP4, NUMA1, SMARCB1, RBMXL1, RAVER1, WDR5, RPS2, ACAD11, RPL7, FIP1L1, PARP1,
CCT6A, RBM39, EIF3B, PRRC2A, SLTM, TRA2A, CCT7, RPL11, EIF2S1, KHDC4, OSBPL3, RPL13A, FHL3, THOC6, TRIP13, GAR1, BRD7, PICALM, WEE1, DNM2, MDC1, RPL8, HSPA1B, DLST, DSP,
RPL21, SMARCE1, PCBP2, RBM28, SMARCC2, DHX15, ANLN, YWHAE, NHP2, SMARCC1, THOC7, EBNA1BP2, HSPB1, HDAC1, RRP12, YWHAG, THOC2, RANBP2, LUC7L3, RPL10A, NTPCR, RBM15B, AHSA1, RANGAP1, MKI67,
RPL5, PSMC6, RPL19, EIF4A1, PNO1, POLR1C, LUC7L2, CCT3, ZC3H13, RPS3, EPM2A, HP1BP3, ACTB, COPZ1, GATAD2B, VIM, KPNA1, SRRM1, HNRNPA1, GAPDH, H1-1, RPL6, HSP90AA1, WDR3, MRGBP,
PLIN3, TOP2B, RPS9, ILF3, RIF1, RRN3, RPL4, TOP2A, EIF4A2, SEPTIN9, RSL1D1, TTK, HNRNPH2, CCDC9, RPL29, PRPF19, NUCLEOLIN, EIF3H, VIRMA, PRDX6, TARDBP, ACTC1, ZC3H14, HNRNPC, SMARCA5,
DDX55, HNRNPL, RBM26, ALYREF, SMARCA4, RPS7, RNF20, ZFC3H1, DDX3X, RPLP0, NOP58, RBM25, CPSF6, NPM1, KIFC1, RFC3, RPL18, MATR3, EXOSC9, HSPD1, RPS3A, DCD
